# abdominal adipose tissue

Organism: Homo sapiens
Source: TISSUES (Jensen lab), knowledge channel; confidence from 1 to 5
Aspect: BrendaTissueOBO

Adipose tissue located inside the peritoneal cavity, packed in between internal organs and torso. An excess of visceral fat is known as central obesity, or belly fat, the pot belly or beer belly effect, in which the abdomen protrudes excessively.

Genes annotated directly (1):
- ID4 (inhibitor of DNA binding 4): confidence 4, UniProtKB-RC

Identifier: BTO:0004041
Parent terms: is a adipose tissue; part of peritoneal cavity
